# MP:0000358 abnormal cell morphology

Organism: Mus musculus
Source: Enrichr library MGI Mammalian Phenotype 2017
Set type: genes associated with a phenotype

Genes (102):
Aatf, Abcd3, Ahi1, Arhgap35, Arpc3, Arsb, Atat1, Atg7, Atp2c1, Atp7a, Aurkb, Bcar1, Braf, Brk1, Btrc, Cav1, Ccp110, Cd44, Cdc42, Cep120, Chmp5, Cimap3, Clip2, Col10a1, Col1a1,
Cttn, Ddit4, Dkc1, Dnm1l, Dym, Dync2h1, Dzip1, Ehhadh, Ercc4, Extl2, Fkbp10, Flot2, Fuz, Gan, Gla, Gnptab, Gpx1, Gusb, Hmbox1, Ift122, Ift172, Ift38, Inpp5e, Intu, Itsn1,
Katnb1, Lats1, Lats2, Mbd4, Mia3, Mks1, Mrps34, Mtss1, Mtus1, Myh9, Nckipsd, Opa1, P4ha1, Pex13, Pikfyve, Plec, Plekha5, Plod3, Ppp1r13l, Prkar1a, Prkci, Rasl10b, Rnaseh2b, Rps6, Sgsh,
Shc1, Slc17a5, Smad1, Spart, Ston1, Stxbp2, Sulf1, Sulf2, Tdrd6, Tmed10, Tmem107, Tmem127, Tmem67, Trip11, Trp53inp1, Ttbk2, Tyr, Usp10, Vac14, Vhl, Vim, Vps25, Blm, Wdpcp, Wdr19,
Ybx1, Zyx
